# FOXC2 (forkhead box C2)

Organism: Homo sapiens
Source: ChEA3 tissue library, ovary
Content: genes co-expressed with the factor in samples of this tissue

Co-expressed genes (300):
CA9, PPDPFL, C11orf86, SNAI1P1, CTD-2139B15.1, PRTN3, HR, FSTL3, PITX3, ALPI, MYDGF, ZFP57, SLC22A14, HMG20B, RP11-2C24.5, RASD2, WNT6, SMOC1, MFSD12, SPDYC, RAET1G, TGFBR3L, TLX3, SEMA3B, RP11-404P21.9,
CHRNA9, MSH5-SAPCD1, C11orf91, KYAT1, PODXL2, TIMP4, LRRC26, CT83, VKORC1, PGM5P4, BAG1, BASP1, GAL, RP11-350O14.18, CITED4, HOXC11, AMH, SNRPCP18, FLYWCH2, RCCD1, SYCE1L, KB-1027C11.4, BHLHA9, HTRA2, RP11-411G2.1,
AC005559.3, CFD, RAET1E, OTP, PPP1R35, TLE6, ENDOG, FOXF2, CDA, ADAT3, SOHLH2, FAM229A, RP11-977G19.10, HES4, SMOX, HPCAL1, LSM7, MAPK4, BSG, IMPA2, GLP2R, LINC01556, SLC38A9, RP11-178C3.1, GPX4,
ATP5F1D, RP11-192H23.4, ZNRF4, PRSS57, NKX2-5, RP11-431K24.2, RP11-403B2.3, KIF26A, FOXF1, CCDC85B, EVX1, IRX1P1, BHLHE23, MAGEB2, SF3A2, SERPINB6, AFG2B, GALR2, LYPD3, PRR25, RP11-498M14.2, ZACNP1, HAGHL, MMP17, CD320,
BEGAIN, HCN2, OR2AI1P, CRTAP, IRGC, MAGEA6, MAGEA3, TIMM13, ANKRD13B, COMTD1, SAPCD2P4, MACROD1, PCSK1N, C1QL1, SALL4P6, CD55, TEX46, C15orf40, OR10AH1P, RP1-215K18.4, CYP46A4P, RP11-577H5.1, RP3-339A18.3, PRR23A, TMPOP1,
DBIL5P, L1CAM, LAMC3, DUSP4, SSTR1, ASPHD1, ANKRD9, OSBPL5, ADORA2B, OXCT2, RP11-690C23.4, SAC3D1, IL20RB, P2RX5, ABHD17A, LACTBL1, SNRPEP4, HPDL, RPUSD3, FAAHP1, PDF, UQCR11, RP11-195F19.5, CCN5, MYPN,
SPMIP11, ZCCHC13, F8A3, SAP30, GSC2, PRDM12, RPS15, PLP2, SIRT6, SPINK6, C1QTNF6, CISD3, ATP5MGP7, GAMT, KRT85, GLRX2, GNG11, SCT, TSPO, KRT86, CIB1, PHYHIP, PDXP, PRDX4, TROAP,
FBLN1, CPS1, MRPS24, TSR3, SLC16A3, GALNT2, DYNC2I2, CHCHD2P4, CHAC2, CTU1, NUP210P3, KIFC3, ITPRIP, CSAG1, RP11-616M22.9, MZT2B, HAUS6P2, AVPI1, AC007325.4, GRAMD4P5, CDKN2A, RP11-849F2.7, NUDT2, RP11-573D15.1, DOHH,
CTC-280C13.1, SH2D2A, RP11-313M3.1, ADAMTSL4, ELK1P1, BMP2, TRIR, RP4-655L22.4, KRT89P, IFNWP2, PGK1, RP11-348M3.2, SDR16C5, PAXX, CKB, TMEM238, RP13-685P2.8, RPL9P29, RP5-965K10.3, AC004556.1, KLF1, MTARC1, CLPP, AK3P4, NPDC1,
MXD3, BARHL1, POLR2E, MAGEA12, METRN, DOT1L, RP1-85D24.1, EPHA2, PTGES3L-AARSD1, OSBP2, AC090505.5, NANOS2, RP11-562I5.2, SLC22A4, CSAG4, KRT17, XRCC6P1, KRT90P, ERGIC1, HEY1, GCSH, NDUFS6, KCNE5, TPM2, AFAP1,
C1QBP, C1orf122, KRT82, AC073621.2, CRYBB3, MCRIP2, ACADVL, CABP2, ANTKMT, ADSS1, HCCS, MRPL37, PGP, NANOGP6, SEC61G, LACTB, CSNK1G2, PRR35, HOXA11, NICOL1, RP11-368M16.10, RP11-641A6.5, TMEM160, PTP4A2P1, TEKTIP1,
CHCHD10, LRP11, C14orf180, ABHD17AP8, PRPS1, RPL26, RP11-723C11.2, SFXN3, RP11-456N14.6, RP11-10I6.2, ITGA5, SEPHS2P1, PCSK1, LIMCH1, MEX3D, PIEZO1, BCAR1P2, RP11-184C23.4, ST6GALNAC4, RP11-779O18.2, FUT6, PITX1, UBALD1, SMIM10, CFAP119
